microRNA set: ANKRD52
Species: Homo sapiens
Database: miEAA, NPInter precursor

microRNAs (1):
- hsa-mir-320a
